HOXD10 (homeobox D10)
Homo sapiens, ChEA3 tissue library, breast

Content: genes co-expressed with the factor in samples of this tissue

Co-expressed genes (300):
CDX2, TUBB7P, RPL29P29, RP11-529A4.5, KRTAP20-3, RP11-313I2.8, RP11-93K22.7, OR3B1P, RP11-232A1.2, RP11-187E13.3, HSPE1P1, OR51G2, EIF4EBP2P3, IRGC, AF146191.8, RP11-568G20.2, OR6C73P, WI2-88277B6.1, ZNF619P1, OR2AS2P, DNM1P17, ENSAP1, DPPA5P1, RP11-59D5__B.3, AC008265.2,
RP11-497J7.4, NWD2, RP11-419N10.6, RP11-788M5.3, RP11-320J16.1, TP53TG3E, RP11-339D20.1, OR5BQ1P, SPANXN1, SSMEM1, ATP1B1P1, OR8B8, RP11-560G2.2, OC90, OR8G2P, RP11-676F20.2, RP11-266L9.4, RP11-1396O13.22, OR2D3, OR51A7, TBC1D3F, RP13-150K15.1, RP11-160C18.5, BOLA3P2, PLA2G2F,
RPS28P1, IGLVI-63, SIGLEC28P, POTEB2, RP5-1163L11.2, AKR1B1P2, RP11-414C16.1, OR2AS1P, DNAAF3, SNX9, RPL30P10, RP11-592N21.1, YTHDC1, RP11-453D16.2, EPHA10, EI24P4, KB-226F1.5, RPL17P12, GUCA1C, OR5B10P, OR5J2, TUBB8B, RP5-1049N15.2, HNRNPA1P23, MGAT2P1,
MRM3P1, GTF2F2P1, RP11-766H1.1, TP53TG3C, AC009518.3, EIF4BP5, GRIN2B, TRGVA, TRMT112P4, REXO1L6P, RP11-167P22.4, RP11-25I15.1, BORCS7-ASMT, CTD-2033A16.2, KCTD9P4, NMB, RP11-429P7.1, RP11-747H12.7, TP53TG3, RP11-101K23.1, REXO1L10P, CTAGE10P, RP11-147B8.4, RP11-382A18.3, RP11-177N22.2,
RP11-160H12.3, ELL2P4, CCNQP1, AC016831.6, RPS6P2, AHCYP7, OR13D1, VN1R3, HSP90B3P, PSMC1P2, RP11-143H17.1, RP11-113C12.8, RP6-191P20.3, TRBV24-1, NFATC2, RP11-494K3.2, CTAGE14P, MTATP6P7, HNRNPCL4, RP11-384C12.1, COX6B1P1, SMAD9, SAGE1, RP11-1281K21.2, AC136352.1,
SMAP2, RPS27P25, NR1H5P, TPRX1P1, CYP3A7, OR51J1, CPLX4, RP11-296O14.1, MED15P1, PATE1, AWAT1, SPANXN5, XKRX, RNF185, KB-1562D12.2, CYP2C44, C18orf63, C19orf47, OR2K2, PRR30, KRTAP20-1, RPL12P5, CNN2P10, RP11-407P15.1, KIR2DS2,
SNX18P10, RP11-50O21.1, RP11-432M8.10, RP11-606M12.1, RP11-578F21.3, RBM22P3, ALG1L7P, GPR78, POTEB, AP002414.1, PHB1P16, RP11-268P4.2, CYCSP53, OLFM5P, RP11-468N14.4, RASSF4, RP11-93K22.1, RP11-51L5.3, CICP17, GLP1R, MTNR1B, TRBV11-1, POTEB3, TRIP10, ADAM30,
MRPL57P6, TOMM20P2, CPEB3, RP11-93H12.3, STOX2, HMGB3P13, RP4-724P12.2, MYMK, VIPR2, OR10T2, RP11-380D15.2, SEPTIN7P8, NCAPGP2, NXPE4, RARRES2P9, UQCRFS1P2, APOOP5, RP11-436P7.2, MAP2K1P1, PMM2P1, PHB1P12, TP53TG3F, TPM3P4, RP11-420H19.3, AC005779.2,
LYG2, UBIAD1, RP11-325K19.2, CTB-75G16.1, CTB-49A3.1, RPL10P14, CTD-2643K12.1, SNX18P7, AP000351.4, BZW1P1, GABRQ, CHCHD3P1, TUBB8, RPS24P14, NFKBIB, RP11-386I14.3, TRAPPC13P1, INMT, BSX, ITGA2B, LA16C-60G3.8, SPATA31E3P, TFF2, TENT5D, LDHBP2,
RP11-307F22.2, AC079780.3, AHCYP5, UBQLNL, AP002884.2, IGLCOR22-1, MCHR2, CYP2A7P1, MYL12BP1, PCNPP3, RP11-744D14.1, ARL2BPP3, RPS3AP15, ZNF350, RP11-546B8.6, RP11-29H23.5, DUXB, REXO1L2P, CTAGE1, PRSS38, ERGIC2, ACTR3BP3, GOLGA8IP, MTND4LP3, RP11-228M15.1,
RP11-216M21.4, VN2R17P, YIPF3, OR5M7P, RNF215, CTAGE3P, AK9, TEX264, AGT, ARAP2, CTD-2651B20.4, RP11-734J24.1, AC104306.1, PCDHGC5, KB-1269D1.8, THAP12P8, RP11-546B8.1, MATCAP2, DPH3P2, CICP22, RHBDL2, OR1AB1P, MTND1P16, RP5-859M6.1, TENT4B,
MCTS2, RP11-277P12.6, MTCYBP4, RP11-229M1.2, ANKRD34C, HNRNPRP1, CTC-527H23.1, ATP7B, ASIC4, TTC21A, PTGER1, KRTAP19-3, RP11-84H6.1, Z95704.3, ZNF962P, C22orf39, GABRA6, C5orf58, ASB12, NOS2, COX16, RP11-118F2.2, OR4K15, RP11-27G13.4, RP11-174O3.3
